Organism: Homo sapiens
Source: Harmonizome dataset DrugBank Drug Targets
Set type: drug
Association: protein-drug associations by manual literature curation
Measurement: association by literature curation

Genes (2):
ACTA1, GSN

Gene list: Latrunculin A
A bicyclic macrolide natural product consisting of a 16-membered bicyclic lactone attached to the rare 2-thiazolidinone moiety. It is obtained from the Red Sea sponge Latrunculia magnifica and from the Fiji Islands sponge Cacospongia mycofijiensis. Latrunculin A inhibits actin polymerisation, microfilament organsation and microfilament-mediated processes. (Chemical Entities of Biological Interest Ontology, CHEBI_69136)
Link: http://www.drugbank.ca/drugs/DB02621
